Organism: Xenopus tropicalis
Source: Alliance of Genome Resources disease annotations
Evidence codes: IEA electronic annotation

Associated genes (1):
- rnf212 (ring finger protein 212): implicated via orthology, IEA based on RNF212 (Hsa)

Disease: spermatogenic failure 62
A spermatogenic failure that is characterized by male infertility due to nonobstructive azoospermia with complete metaphase arrest at the spermatocyte stage that has material basis in homozygous or compound heterozygous mutation in the RNF212 gene on chromosome 4p16.3.
Identifier: DOID:0112351
Synonyms: SPGF62
Parent terms: is a autosomal recessive disease; is a spermatogenic failure; is a azoospermia
